Phenotype: chemical compound accumulation: abnormal (reactive oxygen species)
Species: Saccharomyces cerevisiae S288C
Database: Saccharomyces Genome Database phenotype annotations
Parent terms: is a chemical compound accumulation: abnormal

Genes whose perturbation gives this phenotype (2):
- ECO1 (Eco1p): conditional, classical genetics, permissive temperature (23°C) | hydrogen peroxide (1mM), levels of ROS do not increase beyond the already elevated levels in untreated mutant cells, in contr PMID:34897432
- MCD1 (kleisin alpha): conditional, classical genetics, permissive temperature (23°C) | hydrogen peroxide (1mM), levels of ROS do not increase beyond the already elevated levels in untreated mutant cells, in contr PMID:34897432
